Organism: Homo sapiens
Source: Harmonizome dataset Reactome Pathways 2024
Set type: pathway
Association: protein-pathway associations from curated pathways
Measurement: association by literature curation

Genes (41):
COL1A2, LAMB2, LAMA2, ITGA2, FN1, RAPGEF1, COL2A1, COL24A1, LAMA3, COL27A1, TNS4, LAMA5, ITGA3, COL11A2, LAMC1, CRK, TNS3, RAP1B, COL5A3, COL1A1, GAB1, COL11A1, MET, COL5A2, LAMA1,
PTK2, LAMC3, RAC1, LAMB1, DOCK7, HGF, LAMB3, COL5A1, CRKL, ITGB1, COL3A1, RAP1A, LAMA4, SRC, GRB2, LAMC2

Gene list: MET promotes cell motility
Link: https://reactome.org/PathwayBrowser/#/R-HSA-8875878
